# oxygen sensor activity

Organism: Rattus norvegicus
Source: Gene Ontology annotations
Aspect: molecular function
Evidence codes: IEA electronic annotation; IMP mutant phenotype; ISO sequence orthology

Binding to and responding, e.g. by conformational change, to changes in the cellular level of oxygen (O2).

Genes annotated directly (3):
- Egln2 (egl-9 family hypoxia-inducible factor 2): enables, ISO
- Ndufs2 (NADH:ubiquinone oxidoreductase core subunit S2): enables, IMP PMID:30922174; IEA; ISO
- Park7 (Parkinsonism associated deglycase): enables, ISO

Identifier: GO:0019826
Parent terms: is a molecular sensor activity
